Gene set: URINARY ALBUMIN-TO-CREATININE RATIO
Species: Homo sapiens
Database: Enrichr library GWAS Catalog 2025
Set type: genes mapped to variants associated with a trait
Resource: https://www.ebi.ac.uk/gwas

Genes (102):
- HBB (hemoglobin subunit beta)
- SPHKAP (SPHK1 interactor, AKAP domain containing)
- DNAJC1 (DnaJ heat shock protein family (Hsp40) member C1)
- ABI2 (abl interactor 2)
- OAF (out at first homolog)
- TCEA1 (transcription elongation factor A1)
- TSPAN9 (tetraspanin 9)
- ITGAV (integrin subunit alpha V)
- POR (cytochrome p450 oxidoreductase)
- USP3 (ubiquitin specific peptidase 3)
- CASZ1 (castor zinc finger 1)
- MSTO1 (misato mitochondrial distribution and morphology regulator 1)
- CCT2 (chaperonin containing TCP1 subunit 2)
- BAHCC1 (BAH domain and coiled-coil containing 1)
- GATM (glycine amidinotransferase)
- STAB1 (stabilin 1)
- ACOXL (acyl-CoA oxidase like)
- CELF2 (CUGBP Elav-like family member 2)
- TRIM46 (tripartite motif containing 46)
- KCNK5 (potassium two pore domain channel subfamily K member 5)
- ZBTB1 (zinc finger and BTB domain containing 1)
- PHC2 (polyhomeotic homolog 2)
- ST8SIA6 (ST8 alpha-N-acetyl-neuraminide alpha-2,8-sialyltransferase 6)
- COL4A4 (collagen type IV alpha 4 chain)
- ARL15 (ARF like GTPase 15)
- TCF4 (transcription factor 4)
- RASIP1 (Ras interacting protein 1)
- AHR (aryl hydrocarbon receptor)
- NUMA1 (nuclear mitotic apparatus protein 1)
- DPM3 (dolichyl-phosphate mannosyltransferase subunit 3, regulatory)
- TYRO3 (TYRO3 protein tyrosine kinase)
- AUTS2 (activator of transcription and developmental regulator AUTS2)
- MYL3 (myosin light chain 3)
- SLC22A4 (solute carrier family 22 member 4)
- DPEP1 (dipeptidase 1)
- AK5 (adenylate kinase 5)
- CPS1 (carbamoyl-phosphate synthase 1)
- GTF3C2 (general transcription factor IIIC subunit 2)
- ARHGAP33 (Rho GTPase activating protein 33)
- ICA1L (islet cell autoantigen 1 like)
- FAT1 (FAT atypical cadherin 1)
- CUBN (cubilin)
- COMMD4 (COMM domain containing 4)
- THSD7B (thrombospondin type 1 domain containing 7B)
- EDAR (ectodysplasin A receptor)
- MLLT10 (MLLT10 histone lysine methyltransferase DOT1L cofactor)
- MUC1 (mucin 1, cell surface associated)
- PRRC2C (proline rich coiled-coil 2C)
- ZBTB10 (zinc finger and BTB domain containing 10)
- XKR3 (XK related 3)
- CCDC97 (coiled-coil domain containing 97)
- CYP1A2 (cytochrome P450 family 1 subfamily A member 2)
- WDR81 (WD repeat domain 81)
- PRKCI (protein kinase C iota)
- SF3A1 (splicing factor 3a subunit 1)
- LRMDA (leucine rich melanocyte differentiation associated)
- CYP2A7 (cytochrome P450 family 2 subfamily A member 7)
- LYPLA1 (lysophospholipase 1)
- CCHCR1 (coiled-coil alpha-helical rod protein 1)
- TM9SF4 (transmembrane 9 superfamily member 4)
- CACNA1S (calcium voltage-gated channel subunit alpha1 S)
- GPD2 (glycerol-3-phosphate dehydrogenase 2)
- FOXL1 (forkhead box L1)
- ZSCAN20 (zinc finger and SCAN domain containing 20)
- NAV3 (neuron navigator 3)
- ZBTB46 (zinc finger and BTB domain containing 46)
- TRIB1 (tribbles pseudokinase 1)
- FBXL20 (F-box and leucine rich repeat protein 20)
- VEGFA (vascular endothelial growth factor A)
- CHD7 (chromodomain helicase DNA binding protein 7)
- FRS2 (fibroblast growth factor receptor substrate 2)
- NR3C2 (nuclear receptor subfamily 3 group C member 2)
- ZBTB16 (zinc finger and BTB domain containing 16)
- CYP1A1 (cytochrome P450 family 1 subfamily A member 1)
- BCL2L11 (BCL2 like 11)
- TOM1L1 (target of myb1 like 1 membrane trafficking protein)
- FOXD2 (forkhead box D2)
- NYAP2 (neuronal tyrosine-phosphorylated phosphoinositide-3-kinase adaptor 2)
- SHROOM3 (shroom family member 3)
- THBS3 (thrombospondin 3)
- SBF2 (SET binding factor 2)
- RGS20 (regulator of G protein signaling 20)
- NMU (neuromedin U)
- CYP26A1 (cytochrome P450 family 26 subfamily A member 1)
- SNX17 (sorting nexin 17)
- KRTCAP2 (keratinocyte associated protein 2)
- WIPF3 (WAS/WASL interacting protein family member 3)
- ZFP36L1 (ZFP36 like 1 zinc finger CCCH-type)
- FAM171B (family with sequence similarity 171 member B)
- SOWAHC (sosondowah ankyrin repeat domain family member C)
- HPN (hepsin)
- AFG2B (AAA ATPase AFG2B)
- CWC27 (CWC27 spliceosome associated cyclophilin)
- EDEM3 (ER degradation enhancing alpha-mannosidase like protein 3)
- ZNF362 (zinc finger protein 362)
- STC1 (stanniocalcin 1)
- FUT1 (fucosyltransferase 1 (H blood group))
- HNRNPUL1 (heterogeneous nuclear ribonucleoprotein U like 1)
- ADO (2-aminoethanethiol dioxygenase)
- SULT1C4 (sulfotransferase family 1C member 4)
- AOPEP (aminopeptidase O (putative))
- PDGFD (platelet derived growth factor D)
